Organism: Mus musculus
Source: MSigDB 2026.2.Mm, GO biological process

Members (18):
- Rest (RE1-silencing transcription factor)
- Notch1 (notch 1)
- Srf (serum response factor)
- Tgfb2 (transforming growth factor, beta 2)
- Rbpj (recombination signal binding protein for immunoglobulin kappa J region)
- Eomes (eomesodermin)
- Nkx2-5 (NK2 homeobox 5)
- Tbx2 (T-box 2)
- Isl1 (ISL1 transcription factor, LIM/homeodomain)
- Grem1 (gremlin 1, DAN family BMP antagonist)
- Ece2 (endothelin converting enzyme 2)
- Dhx36 (DEAH-box helicase 36)
- T (brachyury, T-box transcription factor T)
- Myocd (myocardin)
- Nrg1 (neuregulin 1)
- Tbx5 (T-box 5)
- Prickle1 (prickle planar cell polarity protein 1)
- Eef1ece2 (Eef1akmt4-endothelin converting enzyme 2 readthrough)

Gene set: GOBP_CARDIOBLAST_DIFFERENTIATION
cardioblast differentiation
Exact source: GO:0010002
